Organism: Homo sapiens
Source: Harmonizome dataset Reactome Pathways 2024
Set type: pathway
Association: protein-pathway associations from curated pathways
Measurement: association by literature curation

Genes (81):
- POLR2K (RNA polymerase II, I and III subunit K)
- ERCC2 (ERCC excision repair 2, TFIIH core complex helicase subunit)
- TAF9B (TATA-box binding protein associated factor 9b)
- PAF1 (PAF1 component of Paf1/RNA polymerase II complex)
- TAF10 (TATA-box binding protein associated factor 10)
- CTDP1 (CTD phosphatase 1)
- GTF2H3 (general transcription factor IIH subunit 3)
- TAF1L (TATA-box binding protein associated factor 1 like)
- SUPT16H (SPT16 homolog, facilitates chromatin remodeling subunit)
- POLR2D (RNA polymerase II subunit D)
- CTR9 (CTR9 component of Paf1/RNA polymerase II complex)
- POLR2I (RNA polymerase II subunit I)
- GTF2F2 (general transcription factor IIF subunit 2)
- NELFB (negative elongation factor complex member B)
- TAF15 (TATA-box binding protein associated factor 15)
- CCNH (cyclin H)
- ELOA2 (elongin A2)
- SKIC8 (SKI8 subunit of superkiller complex)
- POLR2C (RNA polymerase II subunit C)
- SUPT5H (SPT5 homolog, DSIF elongation factor subunit)
- POLR2B (RNA polymerase II subunit B)
- MLLT3 (MLLT3 super elongation complex subunit)
- GTF2B (general transcription factor IIB)
- SUPT4H1 (SPT4 homolog, DSIF elongation factor subunit)
- GTF2A1 (general transcription factor IIA subunit 1)
- IWS1 (interacts with SUPT6H, CTD assembly factor 1)
- CCNT2 (cyclin T2)
- GTF2A2 (general transcription factor IIA subunit 2)
- GTF2H1 (general transcription factor IIH subunit 1)
- NCBP1 (nuclear cap binding protein subunit 1)
- TAF12 (TATA-box binding protein associated factor 12)
- TAF11 (TATA-box binding protein associated factor 11)
- TAF3 (TATA-box binding protein associated factor 3)
- POLR2G (RNA polymerase II subunit G)
- RTF1 (RTF1 homolog, Paf1/RNA polymerase II complex component)
- TAF4 (TATA-box binding protein associated factor 4)
- AFF4 (ALF transcription elongation factor 4)
- GTF2H5 (general transcription factor IIH subunit 5)
- TAF13 (TATA-box binding protein associated factor 13)
- ELOA (elongin A)
- TAF7L (TATA-box binding protein associated factor 7 like)
- LEO1 (LEO1 component of Paf1/RNA polymerase II complex)
- CDK9 (cyclin dependent kinase 9)
- ERCC3 (ERCC excision repair 3, TFIIH core complex helicase subunit)
- POLR2A (RNA polymerase II subunit A)
- TAF5 (TATA-box binding protein associated factor 5)
- SSRP1 (structure specific recognition protein 1)
- CCNK (cyclin K)
- EAF2 (ELL associated factor 2)
- TBP (TATA-box binding protein)
- TAF1 (TATA-box binding protein associated factor 1)
- TAF9 (TATA-box binding protein associated factor 9)
- POLR2E (RNA polymerase II, I and III subunit E)
- NCBP2 (nuclear cap binding protein subunit 2)
- MLLT1 (MLLT1 super elongation complex subunit)
- NELFCD (negative elongation factor complex member C/D)
- NELFE (negative elongation factor complex member E)
- GTF2H2 (general transcription factor IIH subunit 2)
- GTF2H4 (general transcription factor IIH subunit 4)
- CCNT1 (cyclin T1)
- POLR2J (RNA polymerase II subunit J)
- CDK7 (cyclin dependent kinase 7)
- SUPT6H (SPT6 homolog, histone chaperone and transcription elongation factor)
- TAF4B (TATA-box binding protein associated factor 4b)
- POLR2H (RNA polymerase II, I and III subunit H)
- TCEA1 (transcription elongation factor A1)
- TAF2 (TATA-box binding protein associated factor 2)
- TAF6 (TATA-box binding protein associated factor 6)
- ELOC (elongin C)
- ELOB (elongin B)
- EAF1 (ELL associated factor 1)
- POLR2F (RNA polymerase II, I and III subunit F)
- TAF7 (TATA-box binding protein associated factor 7)
- GTF2E1 (general transcription factor IIE subunit 1)
- POLR2L (RNA polymerase II, I and III subunit L)
- MNAT1 (MNAT1 component of CDK activating kinase)
- ELL (elongation factor for RNA polymerase II)
- CDC73 (cell division cycle 73)
- GTF2F1 (general transcription factor IIF subunit 1)
- GTF2E2 (general transcription factor IIE subunit 2)
- NELFA (negative elongation factor complex member A)

Set: RNA Polymerase II Pre-transcription Events
Link: https://reactome.org/PathwayBrowser/#/R-HSA-674695
